Set: PMC10536292__F9
Species: Homo sapiens
Database: Harmonizome dataset PFOCR Pathway Figure Associations 2024
Description: Theabrownin from Dark Tea Ameliorates Insulin Resistance via Attenuating Oxidative Stress and Modulating IRS-1/PI3K/Akt Pathway in HepG2 Cells (Pathway Figure Optical Character Recognition, )
Study: PMC10536292
Link: https://pfocr.wikipathways.org/figures/PMC10536292__F9.html
Set type: pathway
Association: protein-pathway associations extracted from figures in published literature
Measurement: association by literature curation

Genes (7):
PCSK9, GSK3B, FASN, HMGCR, LDLR, FOXO1, GCK
